# abdominal ganglion

Organism: Homo sapiens
Source: Harmonizome dataset TISSUES Text-mining Tissue Protein Expression Evidence Scores
Set type: tissue
Association: protein-tissue associations from automated text-mining of biomedical literature
Measurement: association by text-mining

The visceral sacs nerve knot is called visceral ganglion. In contrary to the mostly paired other ganglia this nerve knot is unpaired. The visceral ganglion innerves the pallial organs as well as the inner organs. (BRENDA Tissue and Enzyme Source Ontology, BTO_0000022)

Genes (92):
- NPS (neuropeptide S)
- MED6 (mediator complex subunit 6)
- SPC25 (SPC25 component of NDC80 kinetochore complex)
- CPD (carboxypeptidase D)
- PCSK1 (proprotein convertase subtilisin/kexin type 1)
- A1BG (alpha-1-B glycoprotein)
- SLC22A10 (solute carrier family 22 member 10 (gene/pseudogene))
- LGALS4 (galectin 4)
- CPE (carboxypeptidase E)
- NDUFA9 (NADH:ubiquinone oxidoreductase subunit A9)
- RLBP1 (retinaldehyde binding protein 1)
- ERH (ERH mRNA splicing and mitosis factor)
- RPA3 (replication protein A3)
- LYPLA1 (lysophospholipase 1)
- CALM3 (calmodulin 3)
- CALM2 (calmodulin 2)
- CALM1 (calmodulin 1)
- PDE1C (phosphodiesterase 1C)
- CDK20 (cyclin dependent kinase 20)
- EIF6 (eukaryotic translation initiation factor 6)
- CNR1 (cannabinoid receptor 1)
- RPE65 (retinoid isomerohydrolase RPE65)
- ATRN (attractin)
- ACHE (acetylcholinesterase (Yt blood group))
- CHAT (choline O-acetyltransferase)
- DDC (dopa decarboxylase)
- NDUFB11 (NADH:ubiquinone oxidoreductase subunit B11)
- ITGA2 (integrin subunit alpha 2)
- DPEP1 (dipeptidase 1)
- SLC18A3 (solute carrier family 18 member A3)
- TIMELESS (timeless circadian regulator)
- ABCB6 (ATP binding cassette subfamily B member 6 (LAN blood group))
- MARCHF7 (membrane associated ring-CH-type finger 7)
- BGN (biglycan)
- PPY (pancreatic polypeptide)
- MGAM (maltase-glucoamylase)
- CRYGD (crystallin gamma D)
- PDX1 (pancreatic and duodenal homeobox 1)
- PPP6C (protein phosphatase 6 catalytic subunit)
- PPP5C (protein phosphatase 5 catalytic subunit)
- ANPEP (alanyl aminopeptidase, membrane)
- FURIN (furin, paired basic amino acid cleaving enzyme)
- PPP3CC (protein phosphatase 3 catalytic subunit gamma)
- PPP2CB (protein phosphatase 2 catalytic subunit beta)
- PPEF1 (protein phosphatase with EF-hand domain 1)
- PAPSS1 (3'-phosphoadenosine 5'-phosphosulfate synthase 1)
- GALP (galanin like peptide)
- PPP1CB (protein phosphatase 1 catalytic subunit beta)
- LHX3 (LIM homeobox 3)
- ASMT (acetylserotonin O-methyltransferase)
- PPP3CB (protein phosphatase 3 catalytic subunit beta)
- PAM (peptidylglycine alpha-amidating monooxygenase)
- AP1M2 (adaptor related protein complex 1 subunit mu 2)
- PPP1CC (protein phosphatase 1 catalytic subunit gamma)
- AP2M1 (adaptor related protein complex 2 subunit mu 1)
- PPP3CA (protein phosphatase 3 catalytic subunit alpha)
- KCNC1 (potassium voltage-gated channel subfamily C member 1)
- INSR (insulin receptor)
- PPP4C (protein phosphatase 4 catalytic subunit)
- PPP1CA (protein phosphatase 1 catalytic subunit alpha)
- HCN1 (hyperpolarization activated cyclic nucleotide gated potassium channel 1)
- PPP2CA (protein phosphatase 2 catalytic subunit alpha)
- CPA6 (carboxypeptidase A6)
- TMEM11 (transmembrane protein 11)
- INS (insulin)
- SARS1 (seryl-tRNA synthetase 1)
- FBXO17 (F-box protein 17)
- JAG2 (jagged canonical Notch ligand 2)
- GNRH1 (gonadotropin releasing hormone 1)
- CHRNA4 (cholinergic receptor nicotinic alpha 4 subunit)
- SCN2A (sodium voltage-gated channel alpha subunit 2)
- HEXA (hexosaminidase subunit alpha)
- AANAT (aralkylamine N-acetyltransferase)
- CPB1 (carboxypeptidase B1)
- SMO (smoothened, frizzled class receptor)
- NSF (N-ethylmaleimide sensitive factor, vesicle fusing ATPase)
- DNAH8 (dynein axonemal heavy chain 8)
- PAX7 (paired box 7)
- GUCY2C (guanylate cyclase 2C)
- NPR1 (natriuretic peptide receptor 1)
- TNS1 (tensin 1)
- SCN10A (sodium voltage-gated channel alpha subunit 10)
- TSKU (tsukushi, small leucine rich proteoglycan)
- SERPINA4 (serpin family A member 4)
- KCNMA1 (potassium calcium-activated channel subfamily M alpha 1)
- SYN1 (synapsin I)
- CNTF (ciliary neurotrophic factor)
- DNM2 (dynamin 2)
- PTPN3 (protein tyrosine phosphatase non-receptor type 3)
- SRC (SRC proto-oncogene, non-receptor tyrosine kinase)
- PTPRD (protein tyrosine phosphatase receptor type D)
- PTPN12 (protein tyrosine phosphatase non-receptor type 12)
